Organism: Mus musculus
Source: MSigDB 2026.2.Mm, Mammalian Phenotype Ontology

Members (130):
Acd, Aff3, Alx4, Arl16, Axin2, B9d1, B9d2, Bclaf1, Bmp4, Bmp7, C2cd3, Cc2d2a, Ccp110, Cdk20, Cep135, Cibar1, Cilk1, Cpap, Cplane1, Cplane2, Crabp2, Cyp51, Dkk1, Dnajc24, Dph1,
Dync2h1, Dync2i1, Dync2i2, Dzip1l, Efnb1, Eif3c, En1, Esrp1, Etv5, Fgfr1, Fign, Fras1, Frem1, Frem2, Fuz, Glce, Gli2, Gli3, Gm5544, Gpc3, Grip1, Hivep3, Hoxd13, Hs2st1, Hsf2bp,
Ift122, Ift140, Ift172, Ift25, Ift56, Ift57, Ift80, Ift88, Igf2, Igf2r, Inpp5e, Intu, Kcnj2, Kif7, L3mbtl3, Lrp4, Lrp6, Map3k20, Mbd4, Mecom, Megf8, Mks1, Mmachc, Mosmo, Myoz1,
Pax1, Pax9, Pcgf3, Pcnt, Pcsk5, Pdgfra, Pdzk1, Pibf1, Pitx1, Ptch1, Ptk7, Ptov1, Qsox1, Rab23, Rab34, Rbm45, Recql4, Rgl1, Ror2, Rpgrip1l, Rpl24, Rpl38, Sc5d, Sclt1, Sdccag8,
Sfrp2, Ski, Smg9, Spry4, Sufu, Tbc1d32, Tbx2, Tctn1, Tctn2, Tctn3, Tfap2a, Tfap2b, Tmem107, Tmem216, Tmem231, Togaram1, Traf3ip1, Ttbk2, Ttc21b, Tulp3, Twist1, Txndc15, Tyro3, Vps25, Wdpcp,
Wdr19, Wdr35, Wnt7a, Zbtb16, Zc2hc1b

Gene set: MP_POLYDACTYLY
greater than the normal complement of digits on one or more autopods
Exact source: MP:0000562
